Gene list: ptpn12
Species: Homo sapiens
Database: Harmonizome dataset GeneRIF Biological Term Annotations
Description: protein tyrosine phosphatase, non-receptor type 12. The protein encoded by this gene is a member of the protein tyrosine phosphatase (PTP) family. PTPs are signaling molecules that regulate a variety of cellular processes including cell growth, differentiation, mitotic cycle, and oncogenic transformation. This PTP contains a C-terminal PEST motif, which serves as a protein-protein interaction domain, and may regulate protein intracellular half-life. This PTP was found to bind and dephosphorylate the product of the oncogene c-ABL and thus may play a role in oncogenesis. This PTP was also shown to interact with, and dephosphorylate, various products related to cytoskeletal structure and cell adhesion, such as p130 (Cas), CAKbeta/PTK2B, PSTPIP1, and paxillin. This suggests it has a regulatory role in controlling cell shape and mobility. Alternative splicing results in multiple transcript variants encoding distinct isoforms. [provided by RefSeq, Oct 2008] (NCBI Entrez Gene Database, 5782)
Set type: biological term
Association: gene-biological term associations from literature-supported statements describing functions of genes
Measurement: association by literature curation

Genes (10):
ERBB2 KCNH2 MAPK7 MIR1279 MIR548J MIR548M MSH6 PTK2 PTPN12 ZEB1
